# MEPIVACAINE HYDROCHLORIDE

Organism: Homo sapiens
Source: Harmonizome dataset DGIdb Drug Targets 2026
Set type: drug
Association: protein-drug associations by data aggregation and curation
Measurement: association by data aggregation

Genes (16):
XK, SCN10A, G6PD, SCN7A, SCN11A, SCN3A, SCN4A, SCN2A, SCN8A, SCN1A, SCN9A, SCN5A, CYP2C9, CYP2C19, CYP1A2, CYP2D6

Link: https://dgidb.org/results?searchType=drug&searchTerms=MEPIVACAINE HYDROCHLORIDE
